# mitochondrial fission

Organism: Macaca mulatta
Source: Gene Ontology annotations
Aspect: biological process
Evidence codes: IBA biological aspect of ancestor; IEA electronic annotation; ISS sequence or structural similarity

The division of a mitochondrion within a cell to form two or more separate mitochondrial compartments.

Genes annotated directly (7):
- DNM1L (dynamin 1 like): involved in, IEA; IBA; ISS
- FIS1 (fission, mitochondrial 1): involved in, IBA; IEA
- GDAP1 (ganglioside induced differentiation associated protein 1): involved in, IBA; IEA
- MTFR1 (mitochondrial fission regulator 1): involved in, IEA; IBA
- MTFR1L (mitochondrial fission regulator 1 like): involved in, IEA; IBA
- MTFR2 (mitochondrial fission regulator 2): involved in, IEA; IBA
- SLC25A46 (solute carrier family 25 member 46): involved in, IBA; IEA

Genes annotated directly: involved in, IEA (5):
GTPBP8, MFF, MIEF1, MUL1, UCP2

Identifier: GO:0000266
Synonyms: mitochondrial division
Parent terms: is a mitochondrion organization; is a organelle fission
Child terms with annotated genes: mitochondrial membrane fission (2)
